B cells naive
Homo sapiens, PanglaoDB

Organ: Immune system
Germ layer: Mesoderm

Canonical markers (66):
CXCR5 GUSBP11 NMBR MS4A1 CR2 LY86 BRAF BANK1 IGLL3P HLA-DQB1 SIK1 CD72 ABCB4 MITF TNFSF8 BCL7A CD37 FOXP1 BLK CD74 FRK TCL1A EAF2 ZNF286A IGHD
CD79B STAP1 CD180 ADAM28 BEND5 P2RX5 CD79A HLA-DOB FCER2 IRF8 CD69 LTB IL4R RALGPS2 GPR18 IGHM SLC12A1 PTPRCAP LINC00926 VPREB3 PNOC BACH2 P2RY14 IGKC CD52
FCGR2B RASGRP2 PSG2 HHEX CD19 MICAL3 TNFRSF13C CD1C CD22 BIRC3 MEP1A STAG3 FCRL2 SELL UGT1A8 SPIB

Other markers (3):
- CD2 (CD2 molecule)
- IL2RA (interleukin 2 receptor subunit alpha)
- MME (membrane metalloendopeptidase)
